Organism: Homo sapiens
Source: Enrichr library Orphanet Augmented 2021
Set type: genes associated with a disease
Resource: http://www.orphadata.org/

Genes (101):
MRPL13 MDH2 PSMD14 GMNN PHB1 SNRPE PRMT1 LSM4 CYC1 NPM3 SLC25A3 TUFM PRDX3 MRPL45 MRPS2 FEN1 NME1 MRPL12 MRPS27 SLC25A5 POLD2 PSMG1 SAE1 CCDC51 PRDX4
FH STOML2 ATP5MC1 VDAC2 COX5A TRIAP1 UQCRFS1 RPLP0 HSPD1 MTCH2 MRPL11 TPI1 ATP5F1A IMPDH2 PRDX1 MRPS16 SNRPD2 XRCC6 CKS2 DLAT STRAP SNRPC AIMP2 ATP5F1B COQ3
HSPA9 UBE2T MRPL51 PSMD2 GOT2 GAPDH PXMP2 ILF2 GLO1 CCT2 MTX2 CCT5 CCT4 VDAC1 NDUFAB1 CCT8 PHB2 C1QBP MRPL37 KPNA2 NDUFS3 PSMB5 AHCY ATP5F1C ATP5PB
CKS1B RRM1 RPS7 CDK4 UNG NPM1 CCNB1 MRPS35 CIAPIN1 IMMT CCT7 NUDT15 EIF3I PSMC3 HSPE1 NME2 ATP5MC3 CCT3 MRPS7 PPIL1 CCT6A DCTPP1 MRPL15 TCP1 RAN
PCNA

Gene set: Cardiomyopathy-hypotonia-lactic acidosis syndrome ORPHA:91130
